# proton-transporting ATP synthase complex assembly

Organism: Bos taurus
Source: Gene Ontology annotations
Aspect: biological process
Evidence codes: IEA electronic annotation

The aggregation, arrangement and bonding together of a proton-transporting ATP synthase (also known as F-type ATPase), a two-sector ATPase found in the inner membrane of mitochondria and chloroplasts, and in bacterial plasma membranes.

Genes annotated directly (1):
- ATPAF2 (ATP synthase mitochondrial F1 complex assembly factor 2): involved in, IEA

Further genes annotated to more specific terms (4):
ATP23, ATP5F1D, FMC1, TMEM70

Identifier: GO:0043461
Synonyms: F-type ATPase complex assembly
Parent terms: is a proton-transporting two-sector ATPase complex assembly
Child terms with annotated genes: mitochondrial proton-transporting ATP synthase complex assembly (5)
